# NONHSAG055530

Organism: Homo sapiens
Source: miEAA, NPInter mature

microRNAs (5):
hsa-miR-16-1-3p hsa-miR-590-3p hsa-miR-21-3p hsa-miR-488-3p hsa-miR-186-3p
